Organism: Mus musculus
Source: miEAA, GO Annotations indirect mature

microRNAs (20):
mmu-miR-129-5p mmu-miR-149-5p mmu-miR-155-5p mmu-miR-15a-5p mmu-miR-16-5p mmu-miR-17-5p mmu-miR-181a-5p mmu-miR-1903 mmu-miR-199a-5p mmu-miR-19b-3p mmu-miR-297a-5p mmu-miR-30e-5p mmu-miR-324-3p mmu-miR-340-5p mmu-miR-375-3p mmu-miR-434-3p mmu-miR-692 mmu-miR-709 mmu-miR-758-3p mmu-miR-9-5p

microRNA set: phosphatidate phosphatase activity (GO:0008195)
